# Lymphocyte, Lymph

Organism: Homo sapiens
Source: CellMarker 2.0
Tissue: Lymph
Condition: normal

Marker genes (2):
- LY6E (lymphocyte antigen 6 family member E): experiment (PMID 32694157)
- PDPN (podoplanin): experiment (PMID 33057196)

Cell Ontology: CL:0000542
Papers: Capillary cell-type specialization in the alveolus. Nature 2020 (PMID 33057196) | A Phase I Study of DLYE5953A, an Anti-LY6E Antibody Covalently Linked to Monomethyl Auristatin E, in Patients with Refractory Solid Tumors. Clinical cancer research : an official journal of the American Association for 2020 (PMID 32694157)
